MP:0004194 abnormal kidney pelvis morphology
Mus musculus, Enrichr library MGI Mammalian Phenotype 2017

Set type: genes associated with a phenotype

Genes (10):
- Tns1 (tensin 1)
- Pdgfra (platelet derived growth factor receptor, alpha polypeptide)
- Esrrg (estrogen-related receptor gamma)
- Ace (angiotensin I converting enzyme)
- Tshz3 (teashirt zinc finger family member 3)
- Crim1 (cysteine rich transmembrane BMP regulator 1)
- Fstl1 (follistatin-like 1)
- Clec4n (C-type lectin domain family 4, member n)
- Aqp2 (aquaporin 2)
- Nfat5 (nuclear factor of activated T cells 5)
